Hepatoma resectable
Homo sapiens, DisGeNET, all sources

UMLS: C0863194
Class: Neoplastic Process

Score below 0.1, mostly text-mined (6):
- VEGFA (vascular endothelial growth factor A)
- ALB (albumin)
- FGFR4 (fibroblast growth factor receptor 4)
- HSPA5 (heat shock protein family A (Hsp70) member 5)
- FGF19 (fibroblast growth factor 19)
- KLB (klotho beta)
